GO term: behavioral response to nicotine
Species: Gallus gallus
Database: Gene Ontology annotations
Description: Any process that results in a change in the behavior of an organism as a result of a nicotine stimulus.
Identifier: GO:0035095
Synonyms: behavioural response to nicotine
Parent terms: is a adult behavior; part of response to nicotine
Aspect: biological process
Evidence codes: IEA electronic annotation; ISS sequence or structural similarity

Genes annotated directly (1):
- CHRNA6 (cholinergic receptor nicotinic alpha 6 subunit): involved in, ISS

Genes annotated directly: involved in, IEA (4):
- CHRNA3 (cholinergic receptor nicotinic alpha 3 subunit)
- CHRNA4 (cholinergic receptor nicotinic alpha 4 subunit)
- CHRNA5 (cholinergic receptor nicotinic alpha 5 subunit)
- CHRNB2 (cholinergic receptor nicotinic beta 2 subunit)
